Organism: Homo sapiens
Source: ChEA3 tissue library, urinary
Content: genes co-expressed with the factor in samples of this tissue

Co-expressed genes (300):
SPRYD3, SDF4, DPP7, ESRRA, NAPA, TOM1, LRP10, CRB3, FBXW5, SHARPIN, TRADD, UBXN6, SLC38A10, GSDMD, HDAC11, PGAP6, PARP10, LRPAP1, RNH1, IL17RC, ZNF513, TMEM238, RNPEPL1, MAP3K11, CORO1B,
NUCB1, ARSA, HACL2, CLPTM1, GAS2L1, PCYT2, POR, BOK, NAGLU, METRNL, TRIM8, ABCD1, TBC1D10A, ZNF524, JOSD2, ACADS, ROGDI, TLE5, RABEP2, VEGFB, GPR108, GPR137, CPTP, SNX21, RASSF7,
NINJ1, OGDH, RAB5C, STXBP2, GAA, MOB2, DNAJB2, CDIPT, RILP, CTSA, ARL8A, ZGPAT, CYBA, CUEDC1, NPEPL1, TPGS1, C8orf82, BCKDHA, VWA1, EVI5L, GRINA, BAIAP2, CCDC61, TNIP2, NAPRT,
RAB11FIP5, MPND, FAM234A, AMDHD2, SLC2A4RG, CARD19, ELMO3, MFSD12, SPSB2, GPAA1, CENPB, H2AJ, LAMP1, A4GALT, TMEM129, MOSPD3, TOLLIP, CASKIN2, DMTN, ASL, CBX7, TUSC1, ABCF3, CRAT, SUN2,
ZFYVE19, ABHD12, TRAPPC14, CITED4, ZBTB42, GLIS2, MCRIP2, PTGES2, BCAR1, YIPF2, ZBTB22, EPS8L2, ZDHHC1, ZFPL1, SNTA1, ARRDC1, ANTKMT, FURIN, PPP1R16A, MAF1, AGPAT2, FBXL15, TRIM47, SLC66A2, PBXIP1,
TM9SF1, TFEB, RETREG2, MARCHF2, ENDOG, C1orf122, PRR5, MAFK, SHB, SMPD1, GNA11, BAD, SLC39A13, BCL2L1, NDUFV1, ACBD4, CISD3, WBP2, RUSF1, CTSD, SLC10A3, TNFSF12, ISOC2, SPHK2, RMDN3,
FKBP2, PTPA, CLCN7, ZNF837, GNB2, RHBDD2, GHDC, GUK1, BSG, PRSS8, OGFR, RNF31, TSC22D4, CHPF, SPATA2L, MACROD1, SELENOO, DNPEP, ABTB1, CEBPD, HS1BP3, EML3, RP5-1187M17.10, ECH1, DUSP23,
FBXW4, PITPNM2, HPS1, IQSEC2, CD151, CARD10, HABP4, DOHH, LYPLA2, CTSF, ARAF, ACO2, RAB20, TMEM150A, REEP6, RABAC1, MIR1199, TST, PIP5K1C, NR2F6, GIPC1, PACSIN2, DGCR2, ZBTB7B, LMF2,
RETSAT, TMEM120A, MAP1LC3A, FBXL9P, TEKTIP1, PPP2R5B, GPRC5C, SLC67A1, MAPKAPK2, IPO13, ZER1, ABHD17A, ZNF672, NFE2L1, PC, MVP, PXDC1, ACOT8, FKBP8, KIAA2013, SLC49A3, PAOX, PTPN6, TPRN, NEURL2,
AC018755.16, BLVRB, TRPV4, NMRAL1, EEIG1, CADM4, NUDT8, DOK4, ATG4D, SHISA4, TBC1D22A, ENTPD2, CAMSAP3, HDHD3, KIF1C, EEFSEC, CHMP4B, NHERF1, SCRN2, VPS37C, NBL1, CLTB, PDK2, SERF2, CHMP2A,
CNPPD1, PRDX5, FCSK, LLGL2, PNPLA6, RAB40C, COMT, TMEM127, ADAP1, NAXD, SPNS2, PFKL, MAP2K3, CACFD1, SCAMP2, TTC7A, FAAH, ITGB5, CYC1, WWP2, TREX1, VDR, MRPL41, SIGIRR, SLC43A2,
GTPBP6, IDH3G, NDUFB7, NUDT18, RRAS, HSD17B8, LHPP, BAIAP2L2, UBTD1, SPR, COPS7A, UNC93B1, SMIM29, LDHD, SOD3, CTDSP1, GUCD1, ALG12, TP53I13, DCAF11, B3GALT4, SIRT6, EHD1, TFE3, DENND1C

Transcription factor: NR1H2 (nuclear receptor subfamily 1 group H member 2)
